# S-adenosylmethionine-dependent tRNA (m5U54) methyltransferase activity (GO:0030697)

Organism: Homo sapiens
Source: miEAA, GO Annotations indirect mature

microRNAs (56):
- hsa-miR-1262
- hsa-miR-26b-5p
- hsa-miR-512-5p
- hsa-miR-1207-5p
- hsa-miR-367-3p
- hsa-miR-940
- hsa-miR-744-5p
- hsa-miR-92b-3p
- hsa-miR-500a-3p
- hsa-miR-485-5p
- hsa-miR-6893-5p
- hsa-miR-6884-5p
- hsa-miR-558
- hsa-miR-32-5p
- hsa-miR-125a-5p
- hsa-miR-4763-3p
- hsa-miR-92a-3p
- hsa-miR-25-5p
- hsa-miR-4708-5p
- hsa-miR-25-3p
- hsa-miR-6776-5p
- hsa-miR-767-5p
- hsa-miR-193b-3p
- hsa-miR-5186
- hsa-miR-6864-3p
- hsa-miR-1247-3p
- hsa-miR-4770
- hsa-miR-1909-3p
- hsa-miR-6808-5p
- hsa-miR-4701-3p
- hsa-miR-542-3p
- hsa-miR-6742-3p
- hsa-miR-661
- hsa-miR-143-3p
- hsa-miR-6720-5p
- hsa-miR-658
- hsa-miR-363-3p
- hsa-miR-6783-5p
- hsa-miR-6849-3p
- hsa-miR-3664-3p
- hsa-miR-3672
- hsa-miR-34b-3p
- hsa-miR-4793-3p
- hsa-miR-4478
- hsa-miR-3929
- hsa-miR-6088
- hsa-miR-6736-5p
- hsa-miR-8055
- hsa-miR-7703
- hsa-miR-873-3p
- hsa-miR-510-5p
- hsa-miR-6512-3p
- hsa-miR-129-5p
- hsa-miR-766-3p
- hsa-miR-6722-3p
- hsa-miR-508-5p
